Cell type: Neural stem cell, Undefined
Species: Homo sapiens
Database: CellMarker 2.0
Cell Ontology: CL:0000047
Papers: Specific protein markers for stem cell cross-talk with neighboring cells in the environment. International journal of stem cells 2014 (PMID 24386551) | Unsupervised Inference of Developmental Directions for Single Cells Using VECTOR. Cell reports 2020 (PMID 32846127) | High-throughput single-cell functional elucidation of neurodevelopmental disease-associated genes reveals convergent mechanisms altering neuronal differentiation. Genome research 2020 (PMID 32887689) | Deciphering neural heterogeneity through cell lineage tracing. Cellular and molecular life sciences : CMLS 2020 (PMID 33151389)
Tissue: Undefined
Condition: normal

Marker genes (61):
- ABCG2 (ATP binding cassette subfamily G member 2 (JR blood group)): company (PMID )
- ASCL1 (achaete-scute family bHLH transcription factor 1): company (PMID )
- BMI1 (BMI1 proto-oncogene, polycomb ring finger): company (PMID )
- Calcitonin R: company (PMID )
- CD24 (CD24 molecule): review (PMID 33151389)
- CDCP1 (CUB domain containing protein 1): company (PMID )
- COUP-TF: company (PMID )
- CTNNB1 (catenin beta 1): company (PMID )
- CXCR4 (C-X-C motif chemokine receptor 4): company (PMID )
- FABP7 (fatty acid binding protein 7): company (PMID )
- FGFR2 (fibroblast growth factor receptor 2): company (PMID )
- FGFR4 (fibroblast growth factor receptor 4): company (PMID )
- FOXD3 (forkhead box D3): company (PMID )
- Frizzled-9: company (PMID )
- FUT4 (fucosyltransferase 4): reported as CD15, SSEA-1; company (PMID )
- GABPA (GA binding protein transcription factor subunit alpha): reported as NRF2; company (PMID )
- GATA2 (GATA binding protein 2): company (PMID )
- GFAP (glial fibrillary acidic protein): company (PMID )
- HOXB1 (homeobox B1): company (PMID )
- ID2 (inhibitor of DNA binding 2): company (PMID )
- LRTM1 (leucine rich repeat transmembrane protein 1): company (PMID )
- Meteorin: company (PMID )
- MSX1 (msh homeobox 1): company (PMID )
- Musashi-1: company (PMID )
- Musashi-2: company (PMID )
- N-Cadherin: company (PMID )
- Nestin: company (PMID ); review (PMID 24386551)
- NEUROD1 (neuronal differentiation 1): company (PMID )
- Noggin: company (PMID )
- NOTCH1 (notch receptor 1): company (PMID )
- NOTCH2 (notch receptor 2): company (PMID )
- NR2F1 (nuclear receptor subfamily 2 group F member 1): company (PMID )
- NR6A1 (nuclear receptor subfamily 6 group A member 1): company (PMID )
- Nucleostemin: company (PMID )
- NUMB (NUMB endocytic adaptor protein): company (PMID )
- OTX2 (orthodenticle homeobox 2): company (PMID )
- p75 Neurotrophin R: review (PMID 24386551)
- PAX3 (paired box 3): company (PMID )
- PAX6 (paired box 6): company (PMID )
- PDGFR-alpha: company (PMID )
- PMP2 (peripheral myelin protein 2): reported as FABP8; company (PMID )
- PRKCZ (protein kinase C zeta): company (PMID )
- PROM1 (prominin 1): reported as CD133; company (PMID )
- Prominin 2: company (PMID )
- PSA-NCAM: review (PMID 24386551)
- ROR2 (ROR family WNT receptor 2): company (PMID )
- RUNX1 (RUNX family transcription factor 1): company (PMID )
- RXRA (retinoid X receptor alpha): reported as NR2B1; company (PMID )
- sFRP-2: company (PMID )
- SLAIN1 (SLAIN family member 1): company (PMID )
- SLC2A1 (solute carrier family 2 member 1): reported as GLUT1; company (PMID )
- SMARCA4 (SWI/SNF related BAF chromatin remodeling complex subunit ATPase 4): reported as BRG1; company (PMID )
- SOX1 (SRY-box transcription factor 1): company (PMID )
- SOX11 (SRY-box transcription factor 11): company (PMID )
- SOX2 (SRY-box transcription factor 2): company (PMID ); experiment (PMID 32887689)
- SOX21 (SRY-box transcription factor 21): company (PMID )
- SOX9 (SRY-box transcription factor 9): experiment (PMID 32846127)
- SSEA-4: company (PMID )
- TRAF-4: company (PMID )
- Vimentin: company (PMID )
- ZIC1 (Zic family zinc finger 1): company (PMID )
